Organism: Pseudomonas aeruginosa PAO1
Source: Gene Ontology annotations
Aspect: biological process
Evidence codes: IBA biological aspect of ancestor; IMP mutant phenotype

Genes annotated directly (1):
- PA4498 (metallopeptidase): involved in, IMP PMID:18667554

Genes annotated directly: involved in, IBA (5):
- PA4496 (ABC transporter)
- PA4497 (ABC transporter)
- PA4500 (ABC transporter)
- PA4502 (ABC transporter)
- PA5317

Further genes annotated to more specific terms (4):
- PA4505 (ABC transporter ATP-binding protein)
- PA4504 (ABC transporter permease)
- PA4506 (peptide ABC transporter ATP-binding protein)
- PA4503 (ABC transporter permease)

GO term: dipeptide transport
The directed movement of a dipeptide, a combination of two amino acids by means of a peptide (-CO-NH-) link, into, out of or within a cell, or between cells, by means of some agent such as a transporter or pore.
Identifier: GO:0042938
Parent terms: is a oligopeptide transport
Child terms with annotated genes: dipeptide transmembrane transport (4)
